GO term: regulation of lipid catabolic process
Species: Xenopus laevis
Database: Gene Ontology annotations
Description: Any process that modulates the frequency, rate, or extent of the chemical reactions and pathways resulting in the breakdown of lipids.
Identifier: GO:0050994
Synonyms: regulation of lipid breakdown; regulation of lipid catabolism; regulation of lipid degradation
Parent terms: is a regulation of catabolic process; is a regulation of lipid metabolic process
Regulates: regulates lipid catabolic process
Child terms with annotated genes: regulation of triglyceride catabolic process (3); regulation of fatty acid beta-oxidation (1); negative regulation of lipid catabolic process (2); positive regulation of lipid catabolic process (3)
Aspect: biological process
Evidence codes: IEA electronic annotation

Genes annotated directly (2):
- rarres2.L (retinoic acid receptor responder (tazarotene induced) 2 L homeolog): acts upstream of or within, IEA
- XB22065625.L (uncharacterized XB22065625 L homeolog): acts upstream of or within, IEA

Further genes annotated to more specific terms (5):
- cidea.S (cell death inducing DFFA like effector a S homeolog)
- etfbkmt.S (electron transfer flavoprotein subunit beta lysine methyltransferase S homeolog)
- pnpla2.L (patatin like phospholipase domain containing 2 L homeolog)
- pnpla2.S (patatin like phospholipase domain containing 2 S homeolog)
- pnpla3.L (patatin like phospholipase domain containing 3 L homeolog)
